Cell type: CD8+ T cell, Duodenum
Species: Homo sapiens
Database: CellMarker 2.0
Cell Ontology: CL:0000625
Papers: Duodenal and Rectal Mucosa Inflammation in Patients With Non-celiac Wheat Sensitivity. Clinical gastroenterology and hepatology : the official clinical practice journal 2019 (PMID 30138736)
Tissue: Duodenum
Condition: normal

Marker genes (1):
- CD8A (CD8 subunit alpha): reported as CD8; experiment (PMID 30138736)
